Curated gene-disease associations, DisGeNET
Organism: Homo sapiens

Irido-corneal dysgenesis: FOXD3, CPAMD8
Iris Coloboma with Ptosis, Hypertelorism, and Mental Retardation: ACTB, ACTG1
Iron Overload, Autosomal Dominant: FTH1
Iron-Refractory Iron Deficiency Anemia: TMPRSS6, LPIN2, ACVR1
Irritability, CTCAE: TRPV4
Irritable Bowel Syndrome: IL10, TPSAB1, MAGI2
Irritable Mood: PRND, TRPV4
Irritable heart: SLC6A2
Irritation - emotion: TRPV4
Irvine-Gass Syndrome: NDP, VEGFA
Isaacs syndrome: HINT1
Islet Cell Tumor: MEN1
Islet cell adenomatosis: MAFA
Isobutyryl-CoA dehydrogenase deficiency: ACAD8
Isodicentric Chromosome 15 Syndrome: GABRB3, GABRA5, GABRG3
Isolated Growth Hormone Deficiency, Type IB: GH1, GHRHR
Isolated Growth Hormone Deficiency, Type II: GH1, POU1F1
Isolated asymptomatic elevation of creatine phosphokinase: CAV3
Isolated bone marrow mastocytosis: KIT
Isolated hyperchlorhidrosis: CA12
Isolated hypoplasia of the right ventricle: BMP2
Isolated lutropin deficiency (disorder): LHB
Isolated somatotropin deficiency: GH1, GHRHR, IGSF1
Isovaleryl-CoA dehydrogenase deficiency: IVD
JABERI-ELAHI SYNDROME: GTPBP2
JACKSON-WEISS SYNDROME: FGFR2, FGFR1
JERVELL AND LANGE-NIELSEN SYNDROME 2 (disorder): KCNE1
JOINT LAXITY, SHORT STATURE, AND MYOPIA: GZF1
JOUBERT SYNDROME 10 (disorder): OFD1
JOUBERT SYNDROME 13: TCTN1
JOUBERT SYNDROME 14: TMEM237
JOUBERT SYNDROME 15: CEP41
JOUBERT SYNDROME 16: TMEM138
JOUBERT SYNDROME 18: TCTN3
JOUBERT SYNDROME 19: ZNF423
JOUBERT SYNDROME 2: TMEM216
JOUBERT SYNDROME 20: TMEM231
JOUBERT SYNDROME 21: CSPP1
JOUBERT SYNDROME 22: PDE6D
JOUBERT SYNDROME 23: KIAA0586
